Phenotype: resistance to chemicals: decreased (butyric acid)
Species: Candida albicans SC5314
Database: Candida Genome Database phenotype annotations
Parent terms: is a resistance to chemicals: decreased

Genes whose perturbation gives this phenotype (1):
- MIG1 (transcription factor): null, homozygous diploid, classical genetics PMID:26297702
